Organism: Drosophila melanogaster
Source: FlyEnrichr library GO Biological Process 2018
Set type: genes annotated to a Gene Ontology biological process

Genes (17):
aPKC, baz, Cad99C, crb, egr, Gbeta13F, Ggamma1, insc, l(2)gl, par-6, Patj, pyd, Rheb, sdt, shg, mTor, Vha26

Gene set: apical protein localization (GO:0045176)
